# Plasmacytoid dendritic cell(pDC), Skin

Organism: Homo sapiens
Source: CellMarker 2.0
Tissue: Skin
Condition: normal

Marker genes (2):
- CLEC4C (C-type lectin domain family 4 member C): reported as CD303; experiment (PMID 32853177)
- IL3RA (interleukin 3 receptor subunit alpha): reported as CD123; experiment (PMID 31345789, 32853177)

Cell Ontology: CL:0000784
Papers: Epigenomics and Single-cell Sequencing Define a Developmental Hierarchy in Langerhans Cell Histiocytosis. Cancer discovery 2019 (PMID 31345789) | Contribution of plasma cells and B cells to hidradenitis suppurativa pathogenesis. JCI insight 2020 (PMID 32853177)
